MYBL1 (MYB proto-oncogene like 1)
Homo sapiens, ChEA3 tissue library, hematopoietic

Content: genes co-expressed with the factor in samples of this tissue

Co-expressed genes (300):
TRGV10 GZMA CCL4 KIR2DP1 NANOGP5 GU182357.6 GU182351.11 CCNB2P1 TRAV38-2DV8 RP11-155N3.4 TRAJ22 GZMH RP11-38O23.7 CBX3P3 KIR2DL5A CD3G RP11-572C15.3 TRBC1 TRAJ16 TRAC DGKQ XCL2 LGR6 TRAJ30 DTHD1
TRBV5-6 TBX21 EXOSC3P2 KIR2DL5B KIR3DL3 TRBJ1-1 KLRC4-KLRK1 RPL6P12 DNAAF9 BECN1 ALG1L11P ETS1 SAMD3 CD8A AC009238.6 PSMC1P11 DEAF1 PLCXD2 DUSP2 DIRC3 RPS17P13 E2F3P1 SETD6 FYN KLRK1
KLRC4 RP13-93L13.1 CD8B PTPN12 KLRC2 RP11-325L12.5 RP11-116K4.1 CRIPTOP7 TRGV7 CNTF MEX3D KLRG1 TNF RHEBP3 RP11-161N3.3 RP11-606P2.1 IL32 CCR5 GOPC RP11-82O2.2 AMIGO1 CD3E TNFSF14 SMKR1 MUC6
RP11-520P18.1 ISL2 SYNE2 RP11-495P10.10 RP11-144O23.22 CTC-512J12.6 CALM1 CCL5 RP11-392O18.2 EOMES GZMB CASKIN2 MTND4P23 TCEAL1 TRAJ19 TRAV31 DOCK10 TRAJ50 TRAJ48 TRAJ10 ACSL4 GOLGA8A RORA NACAP2 GVINP1
CBLB CTD-2021A8.3 TRAV26-1 PSEN2 SYCP2L TRAV13-1 TRBV14 TRAJ20 TRAV4 KRT9 PANX1 PRPF38B ACTG2 TC2N ATXN3 MT-ND6 MTRNR2L1 GDPD3 UBE2Q2P10 LNPEP RP11-618P13.1 ARSK BX682235.1 CTD-2017C7.3 TRAJ38
LATS1 TRAJ36 TRAJ12 ARF3 RP11-1K3.1 PYHIN1 PTPN4 RP11-311B14.1 AC026150.6 ZNF831 TRAJ5 MUC12 GABRB2 TRAJ1 GIMAP4 MTCO2P1 SRPK1 MT-ATP8 S1PR5 ZNF469 ADD3 KLRC1 YWHAQ GNLY GLUD1P6
BCL11B TRGV2 ZDHHC11B TRAJ17 PRKCH GRAP2 DDX6P1 CD8B2 KLRF1 FGFBP2 THEMIS TRAJ4 CTD-2561J22.1 TRDC MTRNR2L11 CD247 MTND4LP18 CASP9 CCDC91 C5 LTB RPS27P27 RP11-475D10.5 DCBLD1 PLAAT4
ARHGEF3 RP11-193I22.2 HMGB3P32 MTND2P33 RTKN2 TRAV13-2 SRSF2 TIGIT AC015849.14 YJEFN3 TRAJ21 VWA1 TRBJ2-4 CCT3 PRF1 CHIAP3 RP11-452D12.1 RAC1P2 SLAMF1 BET1L AC002486.2 GZMM LRRK1 KLRB1 FAM241A
HEATR9 TRAV19 ATM TRIM3 CTSW SH3BP5 B2M ZAP70 ZNF697 MTND5P25 DEK MTND6P5 CYP4F12 RAB29 TRBV7-7 MTATP6P24 SFT2D2 RP11-25P11.2 TRIP11 STX8 CX3CR1 DCAF8L2 RASGRP1 KIR2DS4 RP11-479A21.1
ZRANB2 RP11-686D22.10 BLOC1S6 PLCH2 AC245100.1 SYT11 MTRNR2L12 XCL1 YBX1P10 MTATP6P4 SEPTIN1 KCNA5 RP11-402P6.6 RP11-4K3__A.3 RP11-240B13.2 RP11-529I21.2 AC002310.17 RP11-69L16.3 SLFN5 MTCO3P35 TRIR RAB7A VAMP7 LEMD3 RABEPKP1
GCC2 TRERF1 CD2 SCAND1 TRAJ25 ALDH3A2 WIPF1 RP11-400K9.2 RP11-90H3.2 MTND6P25 LTA RP11-302M6.4 TRAJ2 KMT5B CLEC2B MTCYBP11 RP5-1092L12.2 IL2RG F7 HYAL6P MTRNR2L5 MUC3A TRAV6 RP11-1094M14.8 CD3D
KRT8P33 MTND5P5 ARCN1 TWF1 TRAJ14 MTCYBP5 UTRN RP11-156P1.2 POLR3GL GIMAP7 TCF20 OR4A50P MTND6P24 TNFRSF13B H3-3A KLRD1 MTCO3P7 NPY1R SP140 CEP78 TUT7 TRBJ2-3 OAF SPTAN1 TRAJ55
